# Large fleshy ears

Organism: Homo sapiens
Source: Human Phenotype Ontology gene annotations

Genes with this phenotype in their diseases (13):
- ALG9 (ALG9 alpha-1,2-mannosyltransferase): ALG9-CDG (ORPHA:79328, occasional); Gillessen-Kaesbach-Nishimura syndrome (OMIM:263210, 5/8)
- ATP6V1B2 (ATPase H+ transporting V1 subunit B2): Zimmermann-Laband syndrome (ORPHA:3473, frequent)
- COLEC10 (collectin subfamily member 10): 3MC syndrome (ORPHA:293843, frequent)
- COLEC11 (collectin subfamily member 11): 3MC syndrome (ORPHA:293843, frequent)
- KCNH1 (potassium voltage-gated channel subfamily H member 1): Zimmermann-Laband syndrome (ORPHA:3473, frequent)
- KCNN3 (potassium calcium-activated channel subfamily N member 3): Zimmermann-Laband syndrome (ORPHA:3473, frequent)
- MASP1 (MBL associated serine protease 1): 3MC syndrome (ORPHA:293843, frequent)
- NARS1 (asparaginyl-tRNA synthetase 1): neurodevelopmental disorder with microcephaly, impaired language, epilepsy, and gait abnormalities (OMIM:619092, 1/8)
- PIGN (phosphatidylinositol glycan anchor biosynthesis class N): multiple congenital anomalies-hypotonia-seizures syndrome 1 (OMIM:614080); Multiple congenital anomalies-hypotonia-seizures syndrome (ORPHA:280633, occasional)
- TAPT1 (transmembrane anterior posterior transformation 1): complex lethal osteochondrodysplasia (OMIM:616897)
- TBL1XR1 (TBL1X/Y related 1): Pierpont syndrome (OMIM:602342, 6/6)
- TNPO2 (transportin 2): intellectual developmental disorder with hypotonia, impaired speech, and dysmorphic facies (OMIM:619556)
- TRAPPC9 (trafficking protein particle complex subunit 9): Intellectual disability-obesity-brain malformations-facial dysmorphism syndrome (ORPHA:352530, very frequent)

Identifier: HP:0002265
Parent terms: is a Macrotia
